Transcription factor: MZF1 (myeloid zinc finger 1)
Species: Homo sapiens
Database: ChEA3 tissue library, cervix
Content: genes co-expressed with the factor in samples of this tissue

Co-expressed genes (300):
RNF207, OBSCN, TRMU, SLC29A2, WASH6P, ZFYVE27, FBF1, TOP3B, PILRB, MLLT6, NPHP4, SGSH, DPH7, FANCA, MOV10, CAD, DDX11, POLG, CCDC57, CAMKK1, ESPL1, ACBD4, STAG3L5P, ABCA7, MPP3,
ZNF692, ZNF446, ACAD9, MTMR9LP, MAN2C1, ATRIP, CPSF1, NISCH, FBXO46, ATP13A1, MRI1, AC093838.4, DRG2, RECQL5, SKIC2, DDX39B, TRMT2A, CDK10, DHX30, SLC7A6, PRDM15, LRP5L, CEP72, NECAB3, DDX12P,
WASH2P, TYSND1, APBB3, LZTR1, MAPK8IP3, NR2C2, ANKS3, KCNK5, SH3GLB2, TRIM65, CNTROB, FHIP1B, GABRE, CHRND, CLUH, ZNF335, JRK, ANKRD23, GIGYF1, NUP85, PHF12, ABCB8, DENND4B, RP11-22B23.1, FAM193B,
MYO19, ZNF324, TPCN1, DHX34, FCSK, TICRR, RTL10, ESRP2, PPRC1, GGA1, SREBF1, GCN1, PCNX3, MYBBP1A, NAT9, DELE1, ILF3, FBXW9, ARHGEF17, ACADVL, SLC26A6, PLA2G6, HSD17B1, ENOSF1, CUL9,
PRSS53, NADSYN1, CAPN10, ZNF276, MSH5, WDR62, POLE, ARFGAP1, VAMP1, CDAN1, TEPSIN, SPPL2B, ASXL1, C15orf62, WASH3P, KIFC2, GCDH, POLL, CNNM3, CENPT, ZFTRAF1, AGER, PFAS, WASH5P, TMEM63A,
HCN3, NUP210, TMEM234, ERCC3, RRP7BP, QTRT1, RNF123, IFT140, NFATC2IP, TMEM44, MRPS25, SNAPC4, RAB17, SLC12A4, MAU2, HSF4, ATAD3B, RECQL4, TNPO2, MTG1, STAG3L3, DGAT1, TSEN54, HEMK1, KMT2D,
CC2D1B, GTPBP2, CABIN1, WDR4, KAT2A, TRAF4, FBXL6, RHBDD3, ARHGEF4, ENGASE, ATG16L2, CELF1, COL4A5, SGSM2, PIF1, DIDO1, GOLGA2P5, ZNF500, CYBC1, USP19, ADAMTS13, WDR6, MIGA2, ADCY3, SLC16A3,
DCAF8, NAGLU, RGL4, PIEZO1, POLR3E, SUGP2, NDOR1, PKN3, ZNF696, TRMT1, ZBTB48, LRP8, MST1, MADD, ADCY6, AARS2, P2RX6, PCED1A, MSTO1, DGCR8, GPAA1, PNPLA3, RAD54L, CORO6, MTCL1,
TMPRSS9, KRABD3, LCAT, SIRT7, SMPD4, FNBP4, TBC1D8, SEC31B, SLC2A8, MCM5, SETD5, TMCO6, ASPSCR1, TJAP1, LRRC14, PKD1, KLHDC4, TRIM66, UBR4, TRIM27, ZNF76, CCNL2, WDR27, SLC46A1, GOLGA8B,
GALT, BRD2, SLC43A1, INPPL1, RNASEH2C, KCNC4, PRAP1, CLCN7, ZNF707, TUBGCP6, ULK3, RABL6, SLC2A11, PGGHG, DZIP1L, WDR90, CARNS1, OTOG, TBC1D10C, CYP2D7, DXO, LIME1, MUS81, PDE10A, DVL2,
SMYD4, TTC31, PPT2, SDHAP2, NPDC1, PC, SLC16A13, KANSL1, SEC16A, FASN, GLI4, HECTD4, TBC1D29P, CSNK1D, RGL3, AP000347.2, GTPBP3, TENT4A, TAF1C, TYK2, HMGXB3, PPIP5K1, LENG8, DDX51, STRA6,
ZNF575, ATXN7L2, TROAP, MOGS, MED22, ZBTB40, TONSL, TELO2, ZZEF1, TOP3A, NCKAP5L, PPIL2, CALML6, ZXDC, PCNT, MAN2A2, TAFAZZIN, VARS2, AHSA2P, RBM33, PRSS56, GMPPB, ANKMY1, NLE1, THEM6
